anandamide biosynthesis II
Homo sapiens, Biocyc, Enrichment Map gene sets

Identifier: PWY-8053

Genes (5):
- PLAAT3 (phospholipase A and acyltransferase 3)
- PLAAT1 (phospholipase A and acyltransferase 1)
- PLAAT5 (phospholipase A and acyltransferase 5)
- PLAAT4 (phospholipase A and acyltransferase 4)
- PLAAT2 (phospholipase A and acyltransferase 2)
